adult ellipsoid body ring neuron R1
Drosophila melanogaster, Alliance of Genome Resources curated wild-type expression

R-neuron that passes through the ellipsoid body canal, entering the neuropil from the posterior part of the canal and projecting outwards and slightly anteriorly (Omoto et al., 2018). Its terminals define the boundary between the inner and outer posterior layers of the ellipsoid body (Omoto et al., 2018). Unlike most other R-neurons, its dendritic branches are found on the lateral surface of the lateral accessory lobe, rather than the bulb (Omoto et al., 2018).

Identifier: FBbt:00003650
Synonyms: ebR1; ER1; R1 neuron
Parent terms: is a adult ellipsoid body R-neuron

Genes expressed here (3):
- hec (hector): (adult stage, in situ reporter) PMID:22140564
- Alp4 (Alkaline phosphatase 4): (adult stage, in situ reporter) PMID:24605774
- Poxn (Pox neuro): (adult stage, in situ reporter) PMID:31285267; (adult stage, in situ reporter) PMID:24605774
